Organism: Homo sapiens
Source: miEAA, miRWalk GO mature

microRNAs (2):
- hsa-miR-193b-3p
- hsa-miR-125b-5p

microRNA set: GO0002043 blood vessel endothelial cell proliferation involved in sprouting angiogenesis
